Gene set: Defective B3GALT6 causes EDSP2 and SEMDJL1
Species: Homo sapiens
Database: Harmonizome dataset Reactome Pathways 2024
Link: https://reactome.org/PathwayBrowser/#/R-HSA-4420332
Set type: pathway
Association: protein-pathway associations from curated pathways
Measurement: association by literature curation

Genes (20):
AGRN, B3GALT6, BCAN, BGN, CSPG4, CSPG5, DCN, GPC1, GPC2, GPC3, GPC4, GPC5, GPC6, HSPG2, NCAN, SDC1, SDC2, SDC3, SDC4, VCAN
